alpha-glucosidase activity
Dictyostelium discoideum, Gene Ontology annotations

Catalysis of the hydrolysis of terminal, non-reducing alpha-linked alpha-D-glucose residue with release of alpha-D-glucose.

Identifier: GO:0090599
Parent terms: is a glucosidase activity
Child terms with annotated genes: amylo-alpha-1,6-glucosidase activity (1); glucan 1,4-alpha-glucosidase activity (1); alpha-1,4-glucosidase activity (1); Glc3Man9GlcNAc2 oligosaccharide glucosidase activity (2); glucan 1,3-alpha-glucosidase activity (1); Glc2Man9GlcNAc2 oligosaccharide glucosidase activity (1)
Aspect: molecular function
Evidence codes: IBA biological aspect of ancestor

Genes annotated directly (1):
- modA (alpha-glucosidase II): enables, IBA

Further genes annotated to more specific terms (4):
- agl (glycogen debranching enzyme)
- DDB_G0279941 (hypothetical protein)
- DDB_G0280145 (glycoside hydrolase family 63 protein)
- gaa (alpha-glucoside hydrolase)
